Lymphoid Leukemia
Homo sapiens, Enrichr library GeDiPNet 2023

Set type: genes associated with a disease
Resource: http://gedipnet.bicnirrh.res.in/

Genes (10):
AICDA, ATM, C11orf65, CLPTM1L, IPCEF1, KMT2A, LYL1, MECOM, POT1, TERT
